GO term: phosphoribosylglycinamide formyltransferase activity
Species: Sus scrofa
Database: Gene Ontology annotations
Description: Catalysis of the reaction: 10-formyltetrahydrofolate + N1-(5-phospho-D-ribosyl)glycinamide = tetrahydrofolate + N2-formyl-N1-(5-phospho-D-ribosyl)glycinamide.
Identifier: GO:0004644
Parent terms: is a hydroxymethyl-, formyl- and related transferase activity
Aspect: molecular function
Evidence codes: IEA electronic annotation

Genes annotated directly (1):
- GART (phosphoribosylglycinamide formyltransferase, phosphoribosylglycinamide synthetase, phosphoribosylaminoimidazole synthetase): enables, IEA
